# Whitaker syndrome

Organism: Homo sapiens
Source: Enrichr library Rare Diseases GeneRIF ARCHS4 Predictions
Set type: genes associated with a disease
Resource: https://www.ncbi.nlm.nih.gov/gene/about-generif

Genes (200):
MVP, SBNO2, SH3BP1, PML, DUSP2, IL10RA, NCF1B, IRF5, ADAM8, TNFAIP8, LY75, CCR5, RFTN1, IFIH1, FNBP1, SP140, HCK, CTSH, B2M, WAS, CCR7, GBP1, NCF1C, CCDC88B, TRAF1,
SOCS1, RPS6KA1, OAS2, IRF7, TNIP1, RHOG, VAV1, FMNL1, DHX58, CD74, TAP1, NCF2, MAN2B1, XXBAC-BPG246D15.9, TNFSF10, TNFRSF1B, SMAP2, LAPTM5, BCL3, GBP4, CASP1, UNC93B1, IRF2, LILRB4, HLA-DRB1,
OAS1, TFEB, HLA-DRB3, MYD88, NFKB2, PARP9, NOD2, ARHGAP30, SASH3, GPSM3, OSCAR, MX1, STX11, TCIRG1, MYO1G, PILRA, TYMP, NFKBIE, ZNFX1, ZC3H12A, TEP1, CYTH1, CD274, CMPK2, SQOR,
PIM3, HELZ2, IRF9, HLA-DPB1, PIK3R5, SUSD6, ADPRH, ITGAX, HCLS1, MOB3A, TICAM1, HLA-B, PLEKHO1, APOL3, EHD1, CD80, APOL2, LITAF, CIITA, NLRC5, SP100, ICAM1, DENND1C, RILPL2, HLA-DOA,
LILRB2, JAK3, XAF1, TNFAIP2, ARHGAP27, NCF1, CD4, OAS3, IL4R, APOL6, CORO1A, CD48, PSMB9, FERMT3, ARPC1B, FGD2, WIPF1, PIK3AP1, CTSS, GPR132, SIPA1, SLC43A2, RASAL3, SIGLEC1, TNFRSF14,
LILRB1, IL21R, PARP10, LGALS9, ARHGEF1, SP110, MSC, TRIM22, PTK2B, CASP4, LCP2, RUNX3, LCP1, PARP12, PSD4, CD53, ARHGAP45, LYN, HLA-DMA, STXBP2, HLA-DMB, HLA-DRA, HLA-DPA1, SLAMF1, NCKAP1L,
CD37, HLA-C, AKNA, PARP14, HLA-DQB1, IFI35, RELB, LSP1, UBA7, TNFSF9, HLA-E, THEMIS2, ARID5A, EPSTI1, OASL, PRKCD, SLAMF7, LAP3, DOCK2, RHBDF2, RAC2, DTX3L, MX2, MCOLN2, AMPD3,
HLA-A, GBP2, CD86, NFKB1, CYTH4, RASSF5, ADA2, LPXN, IFIT3, IRF1, PIK3CD, SECTM1, ADORA2A, SHFL, ISG20, GMIP, PTPN6, CSK, TSPAN33, CD40, STAT6, MAP4K1, SLC15A3, RNF19B, NINJ1
